# complex cortical dysplasia with other brain malformations 14B

Organism: Homo sapiens
Source: Rat Genome Database disease ontology annotations
Evidence codes: EXP inferred from experiment; IAGP association of genotype and phenotype

A complex cortical dysplasia with other brain malformations that is characterized by strikingly restricted polymicrogyria limited to the cortex surrounding the Sylvian fissure and that has material basis in homozygous deletion of one 15-bp tandem repeat in a regulatory region of exon 1m of the ADGRG1 gene on chromosome 16q21.

Genes annotated directly (6):
- NUS1 (NUS1 dehydrodolichyl diphosphate synthase subunit): IAGP from ClinVar PMID:25741868
- ADGRG1 (adhesion G protein-coupled receptor G1): IAGP from OMIM; IAGP from ClinVar PMID:15044805; IAGP from ClinVar PMID:18414213; 1 more
- SCN3A (sodium voltage-gated channel alpha subunit 3): IAGP from ClinVar PMID:25741868
- DDX23 (DEAD-box helicase 23): IAGP from ClinVar PMID:25741868
- TUBA1A (tubulin alpha 1a): IAGP from ClinVar PMID:25741868
- CCND2 (cyclin D2): EXP from CTD PMID:29642246

Further genes annotated to more specific terms (1):
PI4KA

Identifier: DOID:0080924
Synonyms: bilateral perisylvian polymicrogyria; bilateral perisylvian polymicrogyria with autosomal recessive inheritance; BPP; BPPR; BPPX; CBPS
Parent terms: is a autosomal recessive disease; is a polymicrogyria; is a complex cortical dysplasia with other brain malformations; is a intellectual disability; is a syndrome; is a Multiple Abnormalities
Child terms with annotated genes: POLYMICROGYRIA, PERISYLVIAN, WITH CEREBELLAR HYPOPLASIA AND ARTHROGRYPOSIS (1)
